# lutein catabolic process

Organism: Homo sapiens
Source: Gene Ontology annotations
Aspect: biological process
Evidence codes: ISS sequence or structural similarity

The chemical reactions and pathways resulting in the breakdown of lutein.

Genes annotated directly (1):
- BCO2 (beta-carotene oxygenase 2): involved in, ISS

Identifier: GO:0062172
Synonyms: lutein breakdown; lutein catabolism; lutein degradation
Parent terms: is a xanthophyll catabolic process
